Organism: Mus musculus (genes given as human orthologs)
Source: Harmonizome dataset BioGPS Mouse Cell Type and Tissue Gene Expression Profiles
Set type: cell type or tissue
Association: gene-cell type or tissue associations by differential expression of gene across cell types and tissues
Measurement: gene expression by microarray

High expression (522):
NMUR2, SPRR2F, SPRR2G, METTL24, PTK7, SNCAIP, HOXD4, GGT5, A2M, DCHS1, SCUBE1, RXFP1, CDKL1, WNT5A, PADI1, FYB2, PADI4, UNC5CL, NPPC, RAMP3, ESR1, HIC1, HOXA11, HOXA10, ROR2,
HSD11B2, SOX17, BCAT1, ALDH1A2, TIPE3, CCL11, MSRB2, FXYD4, TCF23, DIO2, IRAG1, OR4A15, RALY, TMEM119, OLFML3, ZNF704, INHBB, WNT5B, SLC16A14, GADD45G, TRIOBP, PADI2, SMOC2, CLMP, COL6A3,
REV3L, MATN2, OR9A4, EPHB2, GNG12, CTR9, CCDC71L, CA12, COL6A1, ELF3, TGM2, SNX30, SPON1, IGSF10, CAPN5, LAMA5, KCNE4, NXN, IL17RB, LAMC2, OSR2, OVGP1, EYA2, KRTCAP3, THBS3,
CHRDL2, ANPEP, TMEM213, ARG1, MUC20, TWIST2, ADGRA2, MAMDC2, ENTREP1, UOX, MMP23B, ENPP3, CAVIN3, HOXD10, NFKBIB, GREB1, MUC4, SOX13, PLEKHS1, OR1A1, RGL3, P2RY14, DDIT4L, ALOX15, DLX5,
SMTN, CASS4, CRISPLD2, COL15A1, RAMP2, PCDHGB3, CDH11, RSPH3, TES, SNED1, XIST, PRXL2A, ADAMTS3, SNAI2, PAMR1, ARMC10, RAI1, ODF1, AJM1, CD34, MSX1, POMT2, LAPTM4A, PHF21B, NPR2,
IGFBP6, RHOJ, AEBP1, ADAMTS9, NEK8, SLC26A7, CFB, TMPRSS4, TMEM100, RADX, ILK, AMPD3, MYH11, CFH, DPT, EDEM2, TRIM45, IGF1, NGFR, SLC16A2, SNAPC2, POMP, BACE2, PGGHG, GALNT15,
TRPV6, PRAP1, LCN2, LAMA3, TCF21, AMMECR1, PLEKHH2, PAX8, BSPRY, BCL2L15, PADI3, MFAP5, MACC1, MMP7, GALR2, NRTN, CFI, C2orf72, ADGRG7, RASD1, GLI1, OAS2, COL6A2, CPED1, FBLN2,
FERMT1, SPATC1L, MFAP4, FUT2, PGPEP1, WNK4, SPRR2E, LTBP4, NCOA7, C12orf42, SGMS2, TMEM200A, TAGLN, PLSCR4, ACTG2, ZNF146, MECOM, HDDC2, COL16A1, NBL1, SCARF2, YPEL4, FKBP14, IER3, P3H3,
SH3PXD2B, AFF4, CCDC70, CFTR, ANTXR1, ASB2, DCTN6, GSTM2, FZD6, PLEKHG3, DYNC2I1, NDUFB8, FLNA, RYK, MRPL52, RCN3, PLOD1, TMEM132C, RNPEP, ATP10B, RADIL, PLEKHH3, ADAMTS2, ALPL, SLCO6A1,
SOX7, TBC1D31, RNF186, GPX7, ATP8B1, HOXD9, C1QTNF3, TSHR, WT1, WFDC1, SLC39A4, WNT7A, IHH, KRT19, EMILIN1, LBP, KCNMB1, SERPINA1, ASPG, B3GNT9, AR, TEKT2, FER1L4, PDLIM3, MMP11,
EFEMP2, COL5A1, AXIN2, LRRC17, TMPRSS11E, PROM1, SKA1, CSRP1, BNC2, WIPI1, CLDN7, RPS24, BST2, PLAC9, EIF2AK2, GFOD2, MYLK, TAF1A, TEKTIP1, COL1A2, KCTD12, DHRSX, SLC40A1, MPZL1, OGN,
GAS1, FADD, METTL21A, EVA1B, ISLR, TIRAP, MYL9, PDGFC, DDRGK1, PDLIM7, KCND3, INTS4, COX4I2, ACTA2, PDLIM4, TLX2, CNDP2, KRT7, RAB13, A4GALT, RBBP9, LMOD1, ZFP92, CRYGN, SEC22A,
HOXB6, DHRS2, EMID1, SRARP, ZNHIT6, PRKD3, ZC3H11A, PRPF19, GAS6, LTBP1, DOCK1, CHST11, PBX1, HDAC2, CBLC, SFRP4, PDGFRA, NR2F2, PTGIS, ELF4, GATC, SWSAP1, ZNF771, GLIS3, OAS3,
ESYT3, LRFN4, MRGPRG, CEACAM1, RGMA, KCTD14, OSR1, IL20RB, MRGPRF, BMP10, HOXB7, YIPF7, BRIX1, UPK3BL1, IFI44, ADM, MALL, AGTR2, MFAP2, MUC1, HGFAC, ATP2C2, SFTPD, CCR5, TNIP2,
DNMBP, CERCAM, ITGAM, PGM5, CCL8, TRMT44, RHOBTB2, FHL3, C1QTNF6, SPMIP8, ZXDC, RASA4, ZYX, CD248, FCGBP, SLC28A3, SCNN1B, SLC5A3, PEMT, OR11A1, LBX2, MX1, HOXB4, OR51T1, ARAP1,
LUM, PGAP3, MOCS3, LRIG1, IPO4, GALNT12, LPP, NRIP1, FGL2, RPL39, OR2A25, TEX2, PTGER4, EPS15L1, FKBP7, TRPC4, ORAI3, ADAMTS15, LSP1, EVA1A, OR5V1, MDK, IBA57, PLAT, FBN1,
ALDH1B1, SOX5, SWI5, ARL4C, IFITM3, COLGALT2, ADRA1A, PDGFRB, SF3B3, GOLM1, SLIT1, PPP1R12C, CC2D1A, JAZF1, PEAR1, RBP1, SEMA3A, ZFTA, LTBR, CDC42EP5, SPTSSA, SLC60A1, PPFIBP1, HSPA1B, GSTT2,
OPTC, IFTAP, C3, ACOD1, LHPP, TJP3, TRIP6, PEX26, GPR153, IGFBP7, PAOX, MYOCD, PLET1, FOXB2, RSPO1, ZDHHC1, VWA2, MST1R, SPRR2A, TDRD1, SMOC1, KIF26B, FKBP10, BMP7, CPZ,
GABRP, ENTPD8, FBXO32, SERPINA9, ADAMTS1, ZBTB12, ADGRL4, AP5Z1, SNAI1, BDH2, CCDC102A, CACNA1C, ODF2, RNF19A, GJA5, CCAR1, PTPRM, GRHL2, ITGA11, NPM3, SALL1, GAPT, LENG1, ENTPD1, TPT1,
COL7A1, COL3A1, NFATC4, MLST8, ELN, TRPC5, CMTM3, MXRA8, ATG3, LRRC41, SHC1, OR1M1, NEDD4, C1S, NAV1, CCR3, FBLN1, PKD2, UBE4A, RARRES2, F3, STX18, ANXA6, TMT1A, PMEPA1,
KDELR3, COG8, TMED9, RUSF1, EEIG2, SVIL, JAK2, UBE2R2, RNF128, ZCCHC24, PTPRU, OTOG, CDCP1, N4BP3, PLCXD1, ALOX5AP, SARDH, SPHK1, STAB1, EGFL6, ZCCHC9, ETS2

Low expression (261):
KCNA7, TMEM131L, USP31, COL11A2, SLC9A4, CHAC1, DNAAF1, HDHD3, OR51G2, FLT3, YPEL5, TMEM169, CCDC33, FBXL2, DRD2, NFAM1, CH25H, FBXO36, DOT1L, SORCS3, ATP8B3, CYP4F8, CLCNKA, BPGM, GALR3,
RAPGEF6, ZNF575, NRN1L, LRFN1, LHX1, ANGPTL1, CCDC9B, STRA8, PPP1R1A, TMEM151A, POC1A, CTNND2, SLC12A6, KLHDC8A, TNNC1, SEPTIN12, SLC26A4, GRIN2D, FAM161B, RYR2, BDNF, KLHL35, HMX1, C20orf173, AGPAT3,
INCA1, FOXQ1, BAG4, TUSC2, ZNF276, DGKE, TRIML1, ATP6V0D2, ZNF2, CAND1, CRBN, SH3GLB1, FRAT1, ALPG, MET, CBLN1, RHEBL1, ATP7B, SYCN, SPSB3, COX7A1, CLMB, LYSMD1, SVOP, MATN1,
CCDC190, RB1CC1, ARHGAP33, NALF2, VAV2, RNF182, COL22A1, PRKAA2, MPC1, NSUN5, GPATCH8, ZYG11A, SPAG6, CRIP3, ZNF394, ASTN1, DDX3Y, TRAPPC9, ABCD2, HES5, TRAPPC2, OR6C70, CPA3, KCNH7, CUEDC2,
ESPNL, ITIH2, RWDD2A, OR5D18, VIP, NR3C1, KLB, CFAP43, METTL15, ZNF563, SCN3B, ASTN2, MAGIX, PRKD1, CEACAM19, PLPP2, TRMT9B, ZC3H6, ITGA2B, HPCA, MCFD2, TYRP1, INTS10, DTX1, S100A9,
GMNC, OR6B1, SPO11, JADE2, ZCCHC18, PPP1R35, MXD1, SNUPN, LHB, SLC26A6, RHOT2, AKNAD1, CDYL2, UBE2D4, IDS, WDHD1, ABAT, PACSIN1, TNFRSF9, GYPA, HDHD5, ZNF24, MORN2, UGGT1, ADSS1,
CCDC28A, ZBTB32, BCAS1, LYRM9, NEUROG1, ZC2HC1C, QRICH2, POC5, CCDC87, AGT, FGF13, KCNMB4, ABO, EIF5A2, ASB7, PPP1R36, TMEM212, ACR, MCEMP1, ESRRG, FZD9, TEKT5, RORC, IL34, DMPK,
ANKRD61, SIRT5, ESD, CFAP44, DHRS1, ADGRF3, VEZT, CBX7, NUDT11, OR52I2, GPR19, PARVG, ZFAND4, NCAN, LYSMD4, MAP9, TANGO2, CLHC1, SMIM18, CLCF1, USP32, PRSS38, BBS9, ZNRF4, SALL4,
IGFN1, PLPPR5, DUOX1, ATXN7L3, TXLNB, IKBKG, SPRN, SSTR2, FBXL16, FKBP5, LGSN, CITED2, KCNJ3, GLRX, CLGN, HAGH, SEZ6, INPP5B, CRTC2, CDHR3, MAT2B, PAX7, DCLK3, KLC4, WNT10B,
ELK1, TLE4, ZNF462, WNT3, GOT1, ADORA2B, SNRNP25, KIF3C, ZNF267, PRTN3, SPIRE2, SLC47A1, DISP2, RAVER2, MMS22L, SLC38A5, ECHDC1, ING2, FBXL4, CST9, C2orf80, FEZF1, CFAP96, C1QTNF4, GEN1,
SLC27A4, ZBTB16, NMNAT1, FIGLA, ALPI, PDPK1, TOM1, LSM6, RNF5, SACS, CDKL4

Set: uterus
An organ of the female mammal for containing and usually for nourishing the young during development previous to birth. (BRENDA Tissue and Enzyme Source Ontology, BTO_0001424)
